# ameboidal-type cell migration

Organism: Dictyostelium discoideum
Source: Gene Ontology annotations
Aspect: biological process
Evidence codes: IMP mutant phenotype

Cell migration that is accomplished by extension and retraction of a pseudopodium.

Genes annotated directly (4):
- scrA (hypothetical protein): involved in, IMP PMID:39332399
- sglA (S1P lyase): acts upstream of or within, IMP PMID:15476260
- corB (WD-40 repeat-containing protein): acts upstream of or within, IMP PMID:20071332
- gmfA (ADF/cofilin-like domain-containing protein): acts upstream of or within, IMP PMID:34855306

Further genes annotated to more specific terms (4):
DDB_G0267588, mhcA, nhe1, racE

Identifier: GO:0001667
Synonyms: ameboid cell migration; amoeboid cell migration; amoeboidal cell migration
Parent terms: is a cell migration
Child terms with annotated genes: establishment of cell polarity involved in ameboidal cell migration (1); inchworm-type cell migration (3)
